Organism: Macaca mulatta
Source: Gene Ontology annotations
Aspect: molecular function
Evidence codes: IBA biological aspect of ancestor; IEA electronic annotation

Genes annotated directly (5):
- PHF8 (PHD finger protein 8): enables, IEA
- UTY (ubiquitously transcribed tetratricopeptide repeat containing, Y-linked): enables, IEA; IBA
- KDM6A (lysine demethylase 6A): enables, IEA; IBA
- KDM7A (lysine demethylase 7A): enables, IEA
- KDM6B (lysine demethylase 6B): enables, IBA; IEA

GO term: histone H3K27me2/H3K27me3 demethylase activity
Catalysis of the removal of a methyl group from a tri- or a dimethyl-lysine residue at position 27 of the histone H3 protein. This is a dioxygenase reaction that is dependent on Fe(II) and 2-oxoglutarate.
Identifier: GO:0071558
Synonyms: histone H3-tri/di-methyl-lysine-27 demethylase activity
Parent terms: is a 2-oxoglutarate-dependent dioxygenase activity; is a histone H3 demethylase activity
